# TBR1 (T-box brain transcription factor 1)

Organism: Homo sapiens
Source: ChEA3 tissue library, skin
Content: genes co-expressed with the factor in samples of this tissue

Co-expressed genes (300):
GPR35, PPIL6, RHD, ZNF66, CD3G, C16orf54, MIR9-1HG, NIFKP4, CELF4, FAM110D, ABC7-42418200C9.1, PCDHB1, CELF5, CDKL1, SLC25A48, GCM1, TRIM72, PGBD4, ANKS4B, RP11-451G4.2, ZNF414, ALG14, MTHFD2P1, DAW1, RPS3AP46,
SYT12, GBP1P1, GRIA4, DPP6, ADRB1, LRRC37A, LLNLF-187D8.1, MYO3B, SERAC1, SULT1A1, MMACHC, EFR3B, EMX2, HMGN1P14, CSF2RA, SCUBE1, SYCP3, AFMID, SUZ12P1, PCNX2, LMO3, OPRK1, CNKSR2, KLLN, SIAE,
AC091493.1, GDPGP1, FOXB1, RPS2P45, ARHGAP44, CTD-2062F14.2, RPGRIP1, LRRC4C, ZNF688, PIGX, RP11-628J14.1, ZNF333, LYPD4, CFAP157, RP4-569D19.5, STK31, PTGIR, UBTFL11, AC008686.1, RP5-994D16.11, PPIAL4G, USF1, MS4A2, MS4A10, PPM1N,
ZNF578, RP11-93O17.2, SFI1, GPLD1, HTATSF1P1, CACNA1A, CNR2, HES7, BCDIN3D, PCSK6, CRB1, PCDH17, RHOXF2B, GPR85, RSRC1, DLX6, RNASEH2B, KCNMB1, RP11-113I24.1, SHOX, PDE11A, PDGFA, RP5-928E24.4, ELAVL3, AC083899.1,
TMC5, CHST5, PCDHGB6, UBTFL9, SLC26A4, RP11-354K4.1, AC004386.4, CNDP1, C9orf78, FGF8, CTC1, AMER3, MIA2, RP11-43P5.1, MYOG, IL1RAPL1, ZSWIM1, TRIM41, HNF1B, NOVA1, MON1B, ZNF268, RP11-154D6.2, MARVELD3, H2BC26,
ZNF70, U2AF1L4, HIF3A, RP11-350G24.2, RND1, CCNDBP1, CACNA1E, LILRA5, HINT3, TIMM50, ZNF320, CAMK2B, TFAP4, RP11-503N18.5, DCUN1D3, KCNJ3, DOK2, SLC29A4, PAK3, NOX4, TSPY14P, RP11-677O4.5, USP9YP18, IGHD2OR15-2A, IGHD2OR15-2B,
SIX3, H2ACP1, LA16C-2F2.5, MDGA2, BTG4P1, UBDP1, IGHVIII-67-3, RP4-655C5.7, REXO1L5P, RP11-373F14.1, IGHVII-22-1, MTND5P22, IGHVIII-26-1, RP11-413N13.1, RP11-598G2.1, RAB9AP5, ELOCP12, ELOCP6, NUP210P2, WI2-2221J1.1, RP11-726G23.8, CTD-3216D2.4, TSPY23P, ELOCP10, ELOCP34,
GU182338.2, USP9YP16, RP11-5K16.3, REXO1L9P, RP11-468N14.8, RP1-81D8.6, RP11-586K12.5, USP9YP33, RP11-529J17.5, IGLVI-42, AC010518.3, IGHVII-67-1, RP11-76H14.5, CTD-2057D4.2, LL22NC03-102D1.16, RP11-1437A8.2, NMTRS-TGA3-1, RP11-27G13.5, IGHD3OR15-3A, IGHD3OR15-3B, RP11-395E19.5, DNAJC19P2, TRIM60P10Y, AC005042.1, AC006499.9,
AC008622.1, AC009121.1, AC011380.1, AC012363.1, AC016734.1, AC018902.1, AC022210.1, AC026449.1, AC055866.1, AC063956.1, AC063956.2, AC069499.1, AC073130.2, AC104581.1, AC105009.1, AL138751.1, AL158839.1, AL162426.1, AL356135.1, AP001888.1, CH17-184J24.2, CH17-184J24.3, CH17-184J24.4, CH17-220P3.1, CH17-220P3.2,
CH17-220P3.3, CR759815.1, CR847794.1, CT476828.15, CT476828.7, CT476828.8, GU182339.6, GU182343.5, GU182351.11, GU182354.3, GU182354.5, GU182358.3, IGHD1-1, IGHD1-14, IGHD1-20, IGHD1-26, IGHD1-7, IGHD1OR15-1A, IGHD1OR15-1B, IGHD2-21, IGHD4-11, IGHD4-17, IGHD4-23, IGHD4-4, IGHD4OR15-4A,
IGHD4OR15-4B, IGHD5-12, IGHD5-18, IGHD5-24, IGHD5-5, IGHD5OR15-5A, IGHD5OR15-5B, IGHD6-13, IGHD6-19, IGHD6-25, IGHD6-6, IGHD7-27, IGHV1OR16-2, IGHVIII-22-2, REXO1L10P, RP1-66C13.2, RP11-145M9.2, RP11-147B8.3, RP11-157B13.10, RP11-23E10.5, RP11-324E6.8, RP11-32B5.4, RP11-483E23.12, RP11-536P16.11, RP6-166C19.17,
RP6-166C19.18, RP6-166C19.20, RP6-166C19.23, SPDYE13, TRBD1, TRDD1, TRDD2, TRDD3, USP9YP24, VN1R105P, WI2-1043J20.1, XXBAC-BCX105G6.11, IGLV3-31, IGHVIII-25-1, GU182352.6, AC008641.1, AL049872.1, SLC25A1P2, IGHVIII-67-2, AC006445.1, AC010518.2, RP11-475F14.1, AC137675.1, IGLVVII-41-1, AC007967.2
